Set: TG(18:2(9Z,12Z)/16:1(9Z)/20:4(5Z,8Z,11Z,14Z))
Species: Homo sapiens
Database: Harmonizome dataset HMDB Metabolites of Enzymes
Link: http://www.hmdb.ca/metabolites/HMDB52520
Set type: metabolite
Association: protein-metabolite associations by manual literature curation
Measurement: association by literature curation

Genes (34):
- APOA1 (apolipoprotein A1)
- APOA4 (apolipoprotein A4)
- APOA5 (apolipoprotein A5)
- APOB (apolipoprotein B)
- APOC3 (apolipoprotein C3)
- APOE (apolipoprotein E)
- CD36 (CD36 molecule (CD36 blood group))
- CEL (carboxyl ester lipase)
- CES1 (carboxylesterase 1)
- CETP (cholesteryl ester transfer protein)
- CPT1A (carnitine palmitoyltransferase 1A)
- CPT1B (carnitine palmitoyltransferase 1B)
- CPT2 (carnitine palmitoyltransferase 2)
- DGAT1 (diacylglycerol O-acyltransferase 1)
- DGAT2 (diacylglycerol O-acyltransferase 2)
- LIPA (lipase A, lysosomal acid type)
- LIPC (lipase C, hepatic type)
- LIPE (lipase E, hormone sensitive type)
- LIPF (lipase F, gastric type)
- LIPG (lipase G, endothelial type)
- LPL (lipoprotein lipase)
- MGLL (monoglyceride lipase)
- MOGAT1 (monoacylglycerol O-acyltransferase 1)
- MOGAT2 (monoacylglycerol O-acyltransferase 2)
- MOGAT3 (monoacylglycerol O-acyltransferase 3)
- MTTP (microsomal triglyceride transfer protein)
- P4HB (prolyl 4-hydroxylase subunit beta)
- PLB1 (phospholipase B1)
- PNLIP (pancreatic lipase)
- PNLIPRP1 (pancreatic lipase related protein 1)
- PNLIPRP2 (pancreatic lipase related protein 2 (gene/pseudogene))
- PNPLA3 (patatin like domain 3, 1-acylglycerol-3-phosphate O-acyltransferase)
- PNPLA4 (patatin like domain 4, phospholipase and triacylglycerol lipase)
- SLC27A1 (solute carrier family 27 member 1)
